Organism: Homo sapiens
Source: Rat Genome Database disease ontology annotations
Evidence codes: IAGP association of genotype and phenotype

Genes annotated directly (1):
- RNF212 (ring finger protein 212): IAGP from OMIM; IAGP from ClinVar PMID:25741868

Disease: spermatogenic failure 62
A spermatogenic failure that is characterized by male infertility due to nonobstructive azoospermia with complete metaphase arrest at the spermatocyte stage that has material basis in homozygous or compound heterozygous mutation in the RNF212 gene on chromosome 4p16.3.
Identifier: DOID:0112351
Synonyms: SPGF62
Parent terms: is a autosomal recessive disease; is a spermatogenic failure; is a azoospermia
